lysosomal lumen acidification
Dictyostelium discoideum, Gene Ontology annotations

Any process that reduces the pH of the lysosomal lumen, corresponding to an increase in hydrogen ion concentration.

Identifier: GO:0007042
Synonyms: lysosome pH reduction
Parent terms: is a vacuolar acidification
Aspect: biological process
Evidence codes: IBA biological aspect of ancestor; IDA direct assay; IMP mutant phenotype

Genes annotated directly (3):
- lvsB (BEACH domain-containing protein): involved in, IDA PMID:25086066
- phg1a (TM9 protein A): acts upstream of or within, IMP PMID:23301051
- vatH (vacuolar ATP synthase subunit H): involved in, IBA
